HIST3H2A
Homo sapiens, Harmonizome dataset Pathway Commons Protein-Protein Interactions

histone cluster 3, H2a. Histones are basic nuclear proteins that are responsible for the nucleosome structure of the chromosomal fiber in eukaryotes. Nucleosomes consist of approximately 146 bp of DNA wrapped around a histone octamer composed of pairs of each of the four core histones (H2A, H2B, H3, and H4). The chromatin fiber is further compacted through the interaction of a linker histone, H1, with the DNA between the nucleosomes to form higher order chromatin structures. This gene is intronless and encodes a member of the histone H2A family. Transcripts from this gene contain a palindromic termination element. [provided by RefSeq, Jul 2008] (NCBI Entrez Gene Database, 92815)

Link: http://www.ncbi.nlm.nih.gov/gene/92815
Set type: interacting protein
Association: protein-protein associations from low-throughput or high-throughput protein-protein interaction data
Measurement: association by data aggregation

Genes (345):
ACACA ACTA2 ACTB ACTG2 ACTL6A ADAR ALYREF ANXA1 ARID4A ARID4B ATP5F1A ATXN2L BAZ1B BLOC1S1 BORCS5 BORCS7 BRD8 BRMS1 CBX3 CBX5 CHD1L CHD3 CHD4 CKB CLTC
COBLL1 CPSF1 CTSG CUL3 DDB1 DDX17 DDX19A DDX19B DDX21 DDX3X DDX3Y DDX6 DEFA1 DEFA3 DEFA4 DHX15 DHX30 DHX9 DMAP1 DMBT1 DNTTIP2 DYNC2H1 DYNLL1 EDC4 EEF1A1
EEF1A1P5 EEF1A2 EIF2B4 ELANE ELAVL1 ELOB ENO1 ENY2 EP300 EP400 EPC1 ERH FAU FBXW11 FUS GAPDH GART GATAD2A GATAD2B GPS2 GRPEL1 H1-1 H1-10 H1-6 H2AC12
H2AC13 H2AC14 H2AC19 H2AC20 H2AC4 H2AC6 H2AC7 H2AJ H2AX H2AZ1 H2BC1 H2BC11 H2BC12 H2BC12L H2BC13 H2BC14 H2BC15 H2BC17 H2BC18 H2BC21 H2BC26 H2BC3 H2BC5 H2BC7 H2BC9
H3-3A H3-4 H3C15 H3C2 H4C6 HDAC1 HDAC10 HDAC2 HDAC3 HDAC8 HMG20B HNRNPA0 HNRNPA1 HNRNPA1L2 HNRNPA2B1 HNRNPA3 HNRNPAB HNRNPC HNRNPD HNRNPDL HNRNPF HNRNPH1 HNRNPH2 HNRNPH3 HNRNPK
HNRNPL HNRNPR HNRNPU HNRNPUL1 HSD17B10 HSP90AB1 HSPA1L HSPA2 HSPA5 HSPA6 HSPA7 HSPD1 IGF2BP1 IGF2BP2 IGF2BP3 IGHA1 IGHG1 IGHG2 IGKC IGLC1 IGLC2 IGLC6 ILF2 ILF3 ING3
IRS4 ITGA4 KAT5 KDM1A KPNA3 KPNA4 KPNB1 LDHA LDHB LGALS3BP LTF LYZ MATR3 MBD3 MCCC1 MCCC2 MEAF6 MIB2 MORF4L1 MORF4L2 MOV10 MPO MRGBP MRPL12 MTA1
MTA2 MTA3 MYBBP1A NAP1L1 NAP1L4 NCOR1 NCOR2 NEFH NHS NISCH NKRF NPM1 NUCLEOLIN PABPC1 PABPC4 PABPN1 PARP1 PARP2 PCBP2 PCCA PCCB PCID2 PCMT1 PFN1 PHB2
PHF21A PIK3CA PIK3CB PIK3R1 PIK3R2 PIK3R3 PIP POTEE POTEF PPIA PRKRA PRMT1 PRMT6 PRTN3 PTBP1 RALY RBBP4 RBBP7 RBMX RCOR1 REST RILPL1 RNF2 RPA3 RPL10A
RPL11 RPL12 RPL13A RPL13AP3 RPL14 RPL15 RPL17 RPL18 RPL18A RPL19 RPL21 RPL22 RPL23 RPL23A RPL24 RPL26 RPL26L1 RPL27 RPL27A RPL28 RPL3 RPL30 RPL31 RPL32 RPL34
RPL35 RPL35A RPL36 RPL36A RPL36AL RPL37A RPL38 RPL4 RPL5 RPL6 RPL7 RPL7A RPL8 RPLP0 RPLP1 RPS10 RPS11 RPS12 RPS13 RPS15A RPS16 RPS18 RPS19 RPS2 RPS20
RPS21 RPS23 RPS24 RPS26 RPS27A RPS3 RPS3A RPS4X RPS5 RPS6 RPS6KA5 RPS7 RPS8 RPS9 RPSA RTRAF RUVBL1 RUVBL2 SAP18 SAP30 SAP30L SERBP1 SLC25A31 SLC25A4 SLC25A5
SLC25A6 SNRPD3 SPIRE1 SPTBN1 SPTBN2 SRP9 SRSF4 SRSF5 SRSF6 SSRP1 STAT1 STAT2 STAU1 SUDS3 SUPT16H SYNCRIP TBL1X TBL1XR1 TCL1A TRRAP TUBA1A TUBA1C TUBB TUBB4B UBC
UBE2B UNG UPF1 VPS72 WDR6 WNK1 WNK2 WNK3 XRCC5 XRCC6 XRN2 YBX1 YBX3 YEATS4 YWHAB YWHAE YWHAG YWHAQ YWHAZ ZNF346
